Organism: Mus musculus
Source: Rat Genome Database disease ontology annotations
Evidence codes: IMP mutant phenotype; ISO sequence orthology

Genes annotated directly (2):
- Mag (myelin-associated glycoprotein): ISO PMID:9820787
- Zc3h12a (zinc finger CCCH type containing 12A): disease progression, IMP PMID:26320658

Disease: Acute Experimental Autoimmune Encephalomyelitis
An acute version of EAE, an experimental animal model for central nervous system demyelinating disease, in which focal demyelination is mild.
Identifier: DOID:9006973
Synonyms: acute experimental allergic encephalomyelitis
Parent terms: is a Experimental Autoimmune Encephalomyelitis
